# UDP-glucose transmembrane transporter activity

Organism: Dictyostelium discoideum
Source: Gene Ontology annotations
Aspect: molecular function
Evidence codes: IBA biological aspect of ancestor

Enables the transfer of a UDP-glucose from one side of a membrane to the other. UDP-glucose is a substance composed of glucose in glycosidic linkage with uridine diphosphate.

Genes annotated directly (1):
- DDB_G0288929 (hypothetical protein): enables, IBA

Identifier: GO:0005460
Parent terms: is a pyrimidine nucleotide-sugar transmembrane transporter activity
